# ZNF845 (zinc finger protein 845)

Organism: Homo sapiens
Source: ChEA3 tissue library, retina
Content: genes co-expressed with the factor in samples of this tissue

Co-expressed genes (300):
PRR14L, ZNF749, RALGAPB, RPRD1B, SRRD, ZNF468, ZNF137P, HMGXB4, NKRF, ZBTB33, ATXN1L, TAF4, USP9X, ZNF449, BRWD3, TTI1, C21orf91, ITCH, ZNF473, ADNP, PANK2, RLIM, CASK, DDX3X, TMLHE,
ARFGEF2, ZNF280C, LTN1, RBBP9, MED14, JADE3, SF3A1, HSPA13, CTD-2331H12.5, CSNK2A1, ZNF317, ZNF227, MTMR8, LL22NC03-80A10.6, PHF6, RP11-255H23.2, ZNF324, ZNF816, ZNF841, CCDC117, ZNF587B, ASXL1, CTD-2331H12.8, XRN2, ARMCX5,
ZBED4, CNOT1, CRKL, YTHDF1, ABCB7, MORC2, GZF1, FAM199X, ZNF235, CRK, RBM12, ZNF304, ZNF565, MAPK1, THOC2, CLCN5, NANP, TBC1D20, ZNF507, RP11-75A9.3, AP2B1, MORC3, RGL4, ZNF836, HUWE1,
NUP50, MIEF1, ST13, ESF1, DIDO1, KDM6A, ZNF45, MMGT1, ZNF417, ZNF260, OGT, RNF114, SS18, MTMR3, ZNF878, FASTKD5, SS18L1, ZCCHC14, PATL1, NONO, ZNF350, ESCO1, RBM39, STK4, SPAG9,
ZNF222, RPL7P57, HEATR6, AP1G1, SCAF4, MED1, RP11-15H20.8, FERP1, UBE2G1, ZNF182, FMR1, CTC-471F3.5, VAPB, ZNF443, ZNF416, RP11-22B10.3, RAE1, ZNF778, TTC28, GABPA, ATP7A, ZNF134, MED12, YWHAB, PITPNB,
CMIP, FAM217B, CRNKL1, SMG8, OSER1, ZNF550, ACTR5, AC084219.2, PSMD10P1, SNRPD3, MCM3AP, ZNF551, SEC23B, KCNS1, SON, GID8, EIF1, TP53TG5, GNL3L, ZNF180, OCRL, ZNF823, RALGAPA2, AMER1, TM9SF4,
CTNNBL1, TGIF2, ZNF586, PCBP2, ZNF112, PRRG1, MTMR1, GCNT7, ATRX, CCT8, RP11-403E24.1, BRD1, SMARCA1, SCML2, ZNF8-ERVK3-1, RBL1, TIMM9P2, ZNF552, ATRN, ZNF600, MTND1P32, RPA1, ZNF175, RP4-620E11.4, ZSCAN32,
DHX40, PLAGL2, LRCH2, DYNC1LI2, MCTS2, RPL23AP2, AP000275.65, RNFT1, RBMX, DNAJB6, SMCR8, ZNF146, ELMO2, TGIF2-RAB5IF, BTG3, ZNF616, RIOK3, STAU1, SSH2, PRELID3B, PRDX3P1, PISD, AKAP10, RBM41, ZNF607,
NCOA3, RNF185, PPP4R1L, ATMIN, RP3-408N23.4, RP1-37M3.8, NARS1, RPL26, LRRC3, TAF1, GP1BA, YES1P1, TAB3, JAK1, DHX35, ZNF615, AL109923.1, ZNF69, BCORL1, RTL10, RIMOC1, SPECC1L, RAB3D, FBXO7, YWHAE,
SYNRG, SLC5A3, ZFP90, DEPDC5, GPR107, USP27X, ZNF799, PAXBP1, IST1, EWSR1, TRAPPC10, ZNF699, ADNP2, ZNF461, RBMX2, HDX, FAM209A, ASLP1, SPIN4, ZNF160, SMURF2P1, HIRA, ARL2-SNX15, ZNF343, CTA-246H3.11,
LOC102724560, ZNF460, VAMP7, NRDC, MAPRE1, UBA2, ZCCHC2, NUFIP2, PHF8, OSBP, ARMCX3, CCDC134, USP22, KPNA6, ZNF57, ZNF700, ZNF217, BRI3BPP1, NFATC1, ENOX2, ZNF211, AL590762.10, PAFAH1B1, LSM14B, GMIP,
RP11-314N13.10, DCAF7, PRPF8, CTC-559E9.6, BNIP3P39, RNF24, ACAA2, EIF3L, C18orf54, NIPA1, H1-0, ZNF41, CTD-2553L13.7, PROSER2, AC009120.3, RPS6KB1, MAST3, ANKFY1, BLTP2, FDX1P1, RP1-315G1.1, AARS1, MEX3C, SMAD4, TCF20
